Organism: Xenopus laevis
Source: Alliance of Genome Resources disease annotations
Evidence codes: IEA electronic annotation

Associated genes (3):
- hyal1.L (hyaluronidase 1 L homeolog): implicated via orthology, IEA based on HYAL1 (Hsa)
- vps33a.L (VPS33A, CORVET/HOPS core subunit L homeolog): implicated via orthology, IEA based on VPS33A (Hsa)
- vps33a.S (VPS33A, CORVET/HOPS core subunit S homeolog): implicated via orthology, IEA based on VPS33A (Hsa)

Further genes annotated to more specific terms (14):
arsb.L, arsk.L, coasy.L, galns.L, glb1.L, gns.L, gns.S, gusb.L, gusb.S, hgsnat.L, ids.L, idua.L, naglu.L, sgsh.L

Disease: mucopolysaccharidosis
A lysosomal storage disease that involves the accumulation of glycosaminoglycans in the tissues and their excretion in the urine.
Identifier: DOID:12798
Synonyms: mucopolysaccharidoses
Parent terms: is a carbohydrate metabolic disorder; is a mucinoses; is a lysosomal storage disease
Child terms with annotated genes: mucopolysaccharidosis IX (1); mucopolysaccharidosis X (1); mucopolysaccharidosis II (1); mucopolysaccharidosis VI (1); mucopolysaccharidosis III (6); mucopolysaccharidosis I (1); mucopolysaccharidosis type VII (2); mucopolysaccharidosis IV (2)
